Organism: Schizosaccharomyces pombe
Source: PomBase single-locus phenotype annotations

Genes whose perturbation gives this phenotype (2):
- rga3 (Rho-type GTPase-activating protein Rga3): rga3delta (deletion, microscopy) PMID:30279276
- for3 (formin For3): for3delta (deletion, microscopy) PMID:39012625

Phenotype: normal dynamic protein localization to cell tip
A cell phenotype in which a protein that is normally dynamically localized to one or both cell tips shows a normal (i.e. indistinguishable from wild type) temporal pattern of localization. For example, a protein may move from one cell tip to the other at a normal frequency and amplitude.
Identifier: FYPO:0007708
Synonyms: normal dynamic protein localization to cell end; normal dynamic protein localization to cell tip during vegetative growth
Parent terms: is a normal dynamic protein localization pattern
